# Palmo-Mental Reflex

Organism: Homo sapiens
Source: DisGeNET, all sources
Class: Finding

Score 0.3 or more (5):
ABAT, CHRNB2, PMP22, ATXN7, TTPA

Score 0.1 to 0.3 (1):
- XPA (XPA, DNA damage recognition and repair factor)

UMLS: C0751470
